Gene list: fusiform gyrus, right, bank of cos
Species: Homo sapiens
Database: Harmonizome dataset Allen Brain Atlas Adult Human Brain Tissue Gene Expression Profiles
Set type: tissue
Association: gene-tissue associations by differential expression of gene across tissues
Measurement: gene expression by microarray

High expression (526):
SPATC1L, EXD1, C3orf52, CCL28, CD244, GOT1L1, PYDC2, UPP2, LARP4B, LRCOL1, TNFRSF11A, P2RY6, NHLRC1, CYP21A2, OTUB2, LINC00470, GGCX, RRP7BP, SLC22A10, ARG1, RGP1, COA7, GRIN3A, PSCA, TRAPPC5,
ADM5, ACOT8, HBZ, EVC, ZNF575, TNFRSF4, ARL9, AUNIP, LYPD8, GRHL1, RASA4CP, PET100, VAC14, SPC24, LOC100132304, RAB27B, HSF2BP, FAM110C, KLK5, ZNRF1, NAT14, GDPGP1, ACOX3, MYO16, THY1,
PGA3, TTC9B, DEPDC1B, RNF121, GYPE, HBQ1, ZNF215, RMI2, PXMP4, KIF21B, ZBTB45, ZNF436, SPATA33, DUSP5P1, VPS37B, COL10A1, IQCJ, FTCD, LRFN1, PLXND1, ESS2, HIVEP3, GLYR1, P2RX5, TRABD2A,
AFAP1, LSP1, PID1, COG1, ZER1, KLHL30, PROSER3, ACVR1B, AP2S1, DGKA, SAP130, MED16, BTRC, PPP1R26, SNAI3-AS1, ASCL2, MRPL49, STYK1, PGAM5, LRFN3, C1R, MRPL28, TTYH3, FBLN2, ZNF628,
FRRS1L, GYPB, COQ7, PTRH1, CFD, CLSPN, ATP9A, BBLN, PHF13, KLF8, ANTKMT, C1QTNF9B, HTT, ZNF391, MEIOB, APBA1, MYRIP, TSPAN16, WNT7B, LINGO2, SEC61G, STK16, QTGAL, GDAP1L1, PCDH1,
NEURL1, FBXW9, TAF7L, BLOC1S3, SPMIP8, TLN2, TMEM132A, LIPH, MET, CCAR2, DNPH1, LINC00239, ABCB8, IQCF3, SYT13, C1QTNF4, TMEM170B, MT3, MON1A, FAM151B, MIF, GRAMD4, GNB1L, NLE1, NIT2,
TMOD4, PTPA, CNTN5, SPMIP2, SPRYD3, CAPSL, HMGA1, BTBD1, FOXRED2, RAB36, POLR3A, BTBD9, WIPI2, KNCN, RPTOR, NPTXR, ARMCX2, CENPW, STIM1, TMEM160, GPRIN1, F12, NPM3, IP6K1, TNPO2,
PHLPP2, LOC100129291, BATF3, RILPL2, RABGAP1, PLXNA1, CMTM8, POMK, PLPPR3, TEKT5, CTXN1, AQP9, EXOSC4, SCAND1, MYBPC1, CPNE6, PCDH19, CRYGN, LOC399815, TSPAN14, CCN4, NEURL1B, KCNG1, XPO7, GLT1D1,
SPC25, NUMBL, SEMA6B, GLP2R, AP3M2, GOLGA6L1, SPPL3, KCNK13, KCNQ2, GRPR, SHANK1, LOC645166, VPS37D, DYRK1B, GOSR2, CEP57L1, GGA3, MGAT5B, BCL2L2, B9D2, DUSP13B, XYLT1, EPHA5, HHIPL1, LINC00689,
TMIE, CFAP157, SMAD3, SHANK2, FAM171A2, PPP4R4, GPC4, TMEM200A, ZNF541, C4orf36, ARL10, LPAL2, DNAJC11, LINC00260, TWIST1, METTL5, ATOH7, DUX4L15, NMT1, C1orf53, AP1S1, LCN15, UQCC6, FERRY3, SRRD,
TRIM6, CHID1, EXOC6, NDUFA11, GNAQ, EEIG2, AREG, ELOB, FEM1B, HFE, UBL5, ACACA, DDI2, CCDC7, MGAT3, TMEM8B, ACOT2, GRK6, PLEKHF2, MRPL44, UBE2S, DHDH, DNAJC14, LMBRD2, MAPK11,
PAK6, RSPH10B, CDK5R1, DCBLD1, CATSPERZ, TXLNB, B3GNT4, SPRED1, ADAD2, DHX37, C1QL3, SYT7, PGM2L1, CDRT15P3, RIMBP2, SYT17, ARL15, CCDC137, YWHAB, PNMT, MGC2889, GNB1, SLC13A5, MYCNOS, HIC2,
KIAA0513, TLCD1, PRTN3, SYN2, ANGPTL6, NPPA, NWD2, TCAP, MTMR12, SPINK2, SH3BP5L, SPRN, ZFYVE1, NICN1, TMEM244, PSMB3, IFT25, ZCCHC2, ZFP64, ASTN1, CLPB, PYCR3, M1AP, CALM3, COP1,
HS2ST1, NOVA2, RTF1, ZNF689, YAF2, UBE2W, SEMA3D, USP17L8, NAA80, PLPPR5, GPN2, UTS2B, SLC8B1, SEMA4F, PGPEP1L, TMEM200C, LPA, ASB6, NT5DC3, C2CD4C, VPS26B, HTR1A, AP1M2, TIMM17B, SH3RF1,
NDUFB1, CACNA1D, ALPL, PITPNM3, PTHLH, MESP1, IGSF22, OXCT1, SATL1, GRIN2B, KIRREL3, TNR, TMEM132D, CASC15, BCKDK, GGCT, PNMA8A, SPIC, NCAM2, DDX51, ATP6V0C, TYW5, MAN1A1, RAB35, ZRANB3,
PSORS1C1, DCAF7, SLC39A3, SPATS2, LRP1B, LRFN2, DENND1A, OR4F21, INPP4A, SPATA31C1, FOSL1, GOLGA2P7, CDC6, SLC29A4P1, TRAF6, NBL1, SPIN1, PFDN6, LOC100130811, BRI3BP, TTTY4B, SFTPD, NANOS3, MACIR, CORO1A,
PALM, POLR2L, NRSN2, MYL6B, FAM124B, EPN1, CENPBD2P, NPTX2, NBAS, MRPL41, ATP5MF, PRKCI, CSPG5, YWHAH, RPP40, PPP1R9B, ACVR2A, TNNT1, TWIST2, LINC02880, PRDM15, OCA2, NAA30, NEK2, ANXA11,
NOL4L, ARMC5, FOXK2, NELL1, C4orf50, PUF60, E2F3, TMSB10, UBAP2L, PJA1, LOC100128979, ERLEC1P1, RAP2B, XKR4, CCN3, SCN3B, INKA2, NUPR2, ARPC2, AP3S1, PCDHGC5, LOC375196, PCDHGA9, CCDC196, TPRXL,
HRK, NDUFS5, GMFB, PLAC9, PDZD4, USE1, WDR24, VCX2, KNDC1, COA6, KCTD4, DDX4, GRM5, TMEM108, ARHGAP33, PRKG2, ATP2B4, EXTL3, REXO4, CDK20, MRPL55, UBQLNL, SORCS2, CLXN, MAPK1,
MOB1B, PRDM12, DCDC2, NAA10, CX3CL1, TAFA1, VCX, DLGAP3, ZNF517, INAFM1, FAM20B, UBALD1, RASL10A, PLPPR4, LRRC14, LTBP4, YPEL5, RSPH9, MAGEE1, SLC16A2, SIRPB1, TPO, CCL4, PDYN, ZNF71,
TEKT2, MCHR1, CNTN1, CCDC24, AHRR, CDC42BPB, HBG2, CEP19, LARS2, MALL, NAA11, RAB11FIP1, GRIK3, SVOP, INCENP, CPT1C, AKAP14, H2BC12, EPB41L4B, DLG4, GRIN1, PPP1R37, GP1BB, EFNB2, TLE1,
EFR3B

Low expression (885):
DUT, KRTAP5-8, LINC00472, DEFB123, DLK1, ARHGEF15, RRP1B, TMED7, PABPC3, RLN3, KRTAP4-2, ZNF479, KRTAP10-5, NLRC5, EEF1A1P12, SRP54, ONECUT3, ZBTB1, CD19, SON, NPY4R, SRSF6, HOXD9, OR52N2, SNRNP48,
NAP1L1, RPL17P50, ZNF496, PTGS1, DCAF8L2, SFPQ, ALX3, ZNG1A, CWF19L2, PXN, GALNT12, DIABLO, APBA3, NACA4P, PIM3, PPP4R1, PEAR1, PPBP, DUS1L, CFAP97, OR10V1, ZNF225, MUC12, LOC389842, TNFRSF8,
SYCE2, NACAD, NEK1, ABCA10, AKR1B10P1, CYP2D7, CR2, TMEM14EP, ZNF730, LOC729839, PRSS56, MIRLET7BHG, IQCF2, LRRC37A16P, TMEM37, ITPRIP, POLR1HASP, TAP1, ARFIP1, LOC100286895, LPXN, KCNJ5, CTDSP1, DND1P2, SYNPO2L,
ZNF812P, WBP1L, ASB12, DND1, ZNF714, ARIH2, SEPTIN14, LOC284926, TTC31, SPPL2C, NHERF2, PRSS36, CHST4, ITGB2, RIOK1, OSBPL9, CLEC4M, RNF185, RPL24, SWSAP1, SGCE, BTN2A1, UPB1, SOCS6, ZNF85,
ZBTB49, RRM2, ZIC1, OLFML3, EPB41L4A-AS2, RIC8B, WDR89, SMCHD1, TASOR2, MS4A4A, KRTAP10-1, LINC00602, SHQ1, RBPJP6, TSNARE1, C2orf42, GPR146, TDRD3, ACTL6A, CA3, CARINH, POLR2M, KRTAP10-8, MEIS3P1, TRIM64EP,
LINC00852, INPP1, MRC2, WFDC21P, TMEM69, METTL4, DEFB121, OSGEPL1, ST13, C11orf52, OR8H2, PMAIP1, SBDSP1, COX6B2, TP53INP2, SAV1, TNS2, HLA-L, RNASE13, SERPINB6, ZNF227, KRT7, ATP13A5, CPT1B, MGC70870,
TPT1P8, H3C12, PDPN, HIBADH, CROCCP3, SPRR2C, CTTN, KRTAP4-4, NLRP9, ZNF430, APCS, CD300LB, LPAR2, PTPN12, ARID4B, GFOD3P, ZNF630, LINC01554, LAPTM4A, TAS2R39, FIRRM, AIDA, PCED1A, FRA10AC1, CALCA,
ZNF705A, ZNF43, OR1D2, PAFAH2, GORASP1, FHIP2B, HLA-H, TTC36, TCL6, KRTAP5-7, KRTAP19-2, HNRNPA1P12, CHD1L, MYMK, PCOLCE, EEF2K, NBPF3, HBP1, RHNO1, FAR2P1, FAM163A, ZNF99, IGFL3, ZNF319, VSIG2,
CHD2, LOC401357, USP54, SLC22A1, HMGB1P16, ZNF761, ZNF595, LTB4R, BTF3, KRTAP2-1, SLC6A19, CD2AP, CRCT1, PRCP, AQP6, RIPK3, SELENOS, PRSS58, ADORA2A, PLOD1, LGALS14, ZNF638, KISS1, MTSS1, PBRM1,
ONECUT2, H3-4, CROCCP2, RCC2, PANX3, BLZF1, ZNF708, G6PC1, ZNF962P, PCMTD2, RBM39, NPW, ATF7, TAS2R1, CNPPD1, TMEM87A, ESM1, HOXC4, SERPINB9, INTS2, IL10RB, FRMD8, ZFP90, TMCO1, RPA1,
PSMC3IP, PSMC5, GADD45B, CTAGE1, SLAMF1, RNF114, KCNK5, KDF1, HLA-DQA2, LOC100129104, KRTAP12-2, CCNE2, ECI2, GRIN3B, SOAT1, NET1, EEF1A1P9, PRMT3, PHKG1, KIAA1143, ZNF117, CNPY1, CYB5R4, ARHGEF1, SFXN2,
LINC00475, STAMBP, AQP8, SMIM20, RAD17, ABCD4, PEPD, SPATA9, LOC100128288, SLC29A2, LOC442293, PDCL, ZNF596, DNAJC9, LOC100288788, LOC389834, ARID2, CRIPTO3, HERC2P4, FUNDC2, MRRF, CHRM4, C18orf32, LRRC10, ITPR3,
HPS1, ZNF208, ABHD18, HOMEZ, TMEM253, ARPC3P3, MBD6, ZIC2, ARHGAP27, TMEM129, SCML1, LTBP2, ZNF804A, RPGR, SLC10A7, CD300A, PVRIG, ZNF665, HNRNPF, TAS2R50, EPB41, KRTAP13-4, ZNF24, ZNF491, IGLL1,
HORMAD2, PIGU, ODR4, CHMP5, SBDS, TAF12, ZNF56P, HAUS4, WFDC10A, LTBR, FZD10-AS1, KCNK7, SGK1, H3C13, SFT2D3, PRDM6, BAG5, LOC730110, LOC728175, DNAJC22, LOC493754, HTR1B, DICER1, KRTAP9-4, GPR142,
TEKT3, AZI2, CHD1, DENND1B, GANAB, ZNF107, LOC100128416, SNX5, ADAMDEC1, CYTL1, ZNF160, GPR119, TAS2R19, GLYATL1P4, COXFA4L2, GCSH, HDHD3, IRF1, L3MBTL2, SMARCD2, IST1, FAM74A1, ZNF274, EIF5B, IZUMO2,
SLC14A2, LRATD2, SLC18A1, EXOC3L2, KRTAP5-1, SEMA4B, HELB, C5AR1, SENP6, NUB1, CCT6A2P, TMCO6, TDH, PIGN, PWAR5, NBPF1, CDX1, SEC24B, ATXN7, NPAT, CFC1, LMAN1L, MTRF1L, SMIM3, ZACN,
DENND4B, BTG1, MAPKAPK2, PNPLA5, TMEM273, NOTCH3, NEK8, IDH1, SLC4A1, DIRC1, ZNF273, FAM133B, XPO6, SHMT1, BAGE4, CHD9, HLTF, MAP2K3, TNF, PHKA2, TAS2R41, IRF2BP2, RELT, METTL17, ZNF224,
TOGARAM2, CMYA5, KLHL21, DNAJC18, HNRNPA1L2, MMP15, SLC16A4, PHKB, LOC646670, APOL1, IL27, C22orf46P, ST13P2, KRTAP10-12, DDX11L2, UBAP1, RAB4A, BCAT2, KRTAP9-8, CSGALNACT2, SHISA3, ZDHHC6, SLC4A2, FOXR1, TMEM220,
ZNF813, PLBD1, TOB2P1, B2M, TRIM62, MGA, SNRPG, LDHC, ANKRD40CL, RBBP4P1, BEND3P3, PODN, GOLGA4, C1orf226, ZBED3, SLC20A2, ULBP1, PRDX3, LACTBL1, CDK2AP1, TP53TG3, CASP2, ENO3, ZNF283, GTF2A2,
SET, TARM1, BMP1, RAET1K, ANP32E, SYVN1, HNRNPA1P60, EVI5, TIMP4, C8orf82, WASHC2A, DDX24, OMD, TTLL3, LOC647030, OR5T3, FLYWCH2, HLA-DRB3, ESCO1, DND1P1, PSMB9, CYP2U1, CLIP4, POGLUT2, TFDP3,
CLN5, LINC02381, CCDC80, DOLPP1, COLEC12, APOL4, HERC2P2, ASCC2, HNRNPA1, DDO, LIF, EEF1A1P32, SLC6A3, TPT1P4, SLC22A13, MYOG, ANKEF1, OR5A1, HRH3, NUDT12, CPS1-IT1, TLR2, HERC3, TAS2R9, TRAK2,
ZNF676, PTCD3, IWS1, INS, CCDC9B, HOXC5, LYAR, AK2, STMP1, KRTAP10-2, SLC2A1, SESTD1, AURKA, LOC401242, SLC7A7, TPT1-AS1, HRC, PKN1, NRG1, RDH11, ASTN2, ZNF678, TBC1D3P5, LRIT2, VEZF1,
CSNK1A1L, CRYL1, NAA16, UNK, BRD7P3, ZNF282, THOC6, DIP2B, TAS2R13, GTF2IRD1, OR2Y1, ATP2A3, USP45, ZNF66, CXorf38, ZNF295-AS1, SCTR, KRTAP4-12, H3C11, LINC00265, FGF14-AS2, HRCT1, RERE, ITM2B, MUTYH,
PURA, GIMAP6, ATP5F1EP2, ZNF234, TMEM150A, LOC644135, SLC2A11, CLK1, CTAGE9, MFSD2A, SMCO4, ZNF502, PYROXD2, ATP5PDP3, FNTA, RAB27A, LINC00626, CNTROB, OR2W3, AQR, LOC649330, ATRAID, ZDHHC2, RNF20, COL6A3,
MAB21L3, CCL24, ZNF431, CASQ2, DPY19L4, XBP1, ATP4B, FZD6, TTI2, CERS2, ZBED5, PTBP1, FAM43B, ZNF728, DSTNP3, VHRT, POGLUT1, ATP8B3, ELN, RCL1, SINHCAF, GOLGA2P11, OR51S1, TVP23C, GDF15,
IGSF6, RNPS1, KCNG4, YTHDC1, DACT2, SNAPC1, ALPG, ASF1A, ZNF530, TTC7A, WWP1, FLJ44635, TSHB, LILRB3, IL36A, SYNGR2, PPFIA1, NCSTN, ZNF566, BET1, BMS1P1, FMO3, LOC341378, SEL1L, ZNF474,
SDHD, NFYC-AS1, HHIP-AS1, SERTAD3, TTC16, OR2AG2, CPQ, FLNB, ABHD12, VAMP4, FCMR, SHLD2, KLF14, VGLL3, STN1, GPR148, OFD1, FMO2, LMF2, TRIM74, OR4K2, VPS26A, PDCD4, H2BC21, NSA2,
RBKS, GLI4, ANGPT1, CEP97, NFU1, NME8, ZNF675, SYNE3, SLC38A8, SLC39A13, NBPF15, ATP6V0E2, SPACA3, UPF3A, PLPP6, CRTC3, EPM2A, ANKRD33, SEMG1, KRTAP5-4, CPS1, TEKT4P2, TARS3, ARHGAP39, NCR2,
RAPGEF6, GUCA2B, MAGEB16, ZNF726, DDX5, BTBD18, THUMPD1, HLA-DPA1, HEXA-AS1, LSR, OSTCP1, FIMP1, METTL3, MRPS35, SLC7A1, ASAH1, MOGAT2, SLC35G4, CIMIP7, OR2T6, IFIT2, RIPK4, KRTAP1-3, FLJ43681, TPRKB,
ITGB5, CAPZA2, CNTLN, CASTOR3P, GNRH2, FAM167A-AS1, DHX15, OR2C1, TRGV5, LINC01205, NOD2, KRTAP10-11, SLC23A3, SCGB2A2, CWC25, KIAA1958, ISCA1, SLC9A5, DNAJB7, ANKRD18A, HYAL1, CD93, PSMD6, IGLON5, C18ORF21,
DRC4, ZNF132, PACS2, JCHAIN, HCG22, KRTAP10-9, FOXL1, LINC01061, TFF2, ZNF493, HS3ST3A1, ZNF600, ZNF230, SACK1E, AUH, GPR32, LRCH4, DHX40, MLH3, HLA-K, ZFYVE16, ZBTB34, NHLRC2, FOXB1, ZNF561,
HEATR6, SCRT2, PTDSS2, GHSR, NSL1, RAB28, SCAF11, CHMP4C, BIRC2, CTSLP6, SLC4A5, RND2, ENTPD1, EIF2A, SPNS3, AP3M1, MBD3L3, NMUR1, CCL22, RGS1, ANKRD36B, USP16, ISCU, RARA, LOC392352,
B3GNT8, CXCL5, ZNF443, TP53INP1, NADSYN1, SBSN, EEF1A1P24, MORF4, LOC100132147, APIP, CFL2, DHRS4L1, ATOSA, CCL18, DERA, PA2G4, COMT, RPL5, KLHL24, INTS5, ADGRD2, CLDN16, ANKRD44, LOC283701, SNRNP35,
KRTAP9-2, SNX24, INTS13, GPR157, HYAL2, STYXL2, IFIT5, TMEM139, TLR10, TNRC6A, SMR3A, RPL13AP3, AP4E1, STARD8, NOP56P2, SENP7, MED29, LINC00324, SLC5A12, ARFGAP2, TAS2R45, SLAMF8, DHFR2, PALD1, SRRM1,
HAT1, IL20RA, SOX7, PAN2, CILP, TEDAR, SHANK2-AS3, ADH1C, FAIM, NLRP2, RBM3, CEBPZ, WDR5B, HSPBAP1, BUD13, UPK2, RHO, GPR15, CNMD, HLA-DQA1, RPL6, WFDC12, MICA, NFKBIZ, PPP6R3,
CPA4, MS4A7, SPAG4, NT5DC1, GLTPD2, TMEM88, CICP22, LOC729222, EFCAB14, CCDC61
